# Abnormality of the ribs

Organism: Homo sapiens
Source: DisGeNET, all sources
Class: Anatomical Abnormality

Score 0.1 to 0.3 (66):
MYF5, JAG1, APC, RUNX2, CDC6, CHRM3, CLCN7, DHCR7, SLC26A2, GPC4, FGFR3, FGFR2, FLNA, GPC3, GLE1, GPX4, HOXD13, HSPG2, IDUA, IRF6, LRP4, LRP5, SMAD4, MEOX1, OCRL,
ORC1, ORC4, P4HB, PCYT1A, PTCH1, SALL1, SON, TBX5, CDC45, TNFSF11, BANF1, COG1, GDF3, SEMA3E, IFT140, SEC24D, TCIRG1, HAAO, ORC6, IFT172, SNX10, DONSON, SOST, GMNN, DACT1,
MBTPS2, DYNC2LI1, DYNC2I1, FERMT1, CHD7, IFT80, WDR19, TRPV4, DDRGK1, DYNC2H1, TTC21B, CDT1, DYNC2I2, ANTXR2, CEP120, GDF6

Score below 0.1, mostly text-mined (3):
- FLNB (filamin B)
- PTCH2 (patched 2)
- DMRT2 (doublesex and mab-3 related transcription factor 2)

UMLS: C1842083
